cerebrospinal fluid secretion
Mus musculus, Gene Ontology annotations

The regulated release of cerebrospinal fluid (CSF) from the choroid plexus of the lateral, third and fourth ventricles. The cerebrospinal fluid is a clear liquid that located within the ventricles, spinal canal, and subarachnoid spaces.

Identifier: GO:0033326
Synonyms: CSF secretion
Parent terms: is a body fluid secretion; is a secretion by tissue
Aspect: biological process
Evidence codes: IEA electronic annotation; IGI genetic interaction; IMP mutant phenotype

Genes annotated directly (5):
- Celsr2 (cadherin, EGF LAG seven-pass G-type receptor 2): acts upstream of or within, IGI with Celsr3 PMID:20473291
- Trp73 (transformation related protein 73): acts upstream of or within, IMP PMID:10716451
- Slc4a5 (solute carrier family 4, sodium bicarbonate cotransporter, member 5): acts upstream of or within, IMP PMID:21705333
- Aqp4 (aquaporin 4): involved in, IMP PMID:30293570
- Aqp1 (aquaporin 1): involved in, IEA
